Relations of Homo sapiens NOXO1 in curated interaction databases, through Pathway Commons

NOXO1 interacts with ARHGAP8 (BioGRID) [PMID 33961781]; BAG5 (BioGRID) [PMID 33961781]; CYBA (IntAct/HPRD) [PMID 12716910, 16460309, 17126813, 23957209]; CYLD (BioGRID) [PMID 34742871]; HSPA2 (BioGRID) [PMID 33961781]; HSPA8 (BioGRID) [PMID 33961781]; HSPE1 (BioGRID) [PMID 33961781]; LMNA (BioGRID) [PMID 33961781]; MAP1B (BioGRID) [PMID 33961781]; MAP1S (BioGRID) [PMID 33961781]; NOX1 (BioGRID/HPRD) [PMID 12716910, 16329988]; NOXA1 (IntAct/HPRD) [PMID 12716910, 17126813, 23957209]; PASK (BioGRID) [PMID 33961781]; PSMG3 (BioGRID) [PMID 33961781]; RAC1 (HPRD) [PMID 12716910]; RNF123 (BioGRID) [PMID 29676528]; STUB1 (BioGRID) [PMID 33961781]; TGFBR1 (BIND) [PMID 15761153]; TUSC2 (BioGRID) [PMID 33961781].